# DNA damage response

Organism: Homo sapiens
Source: Harmonizome dataset GO Biological Process Annotations 2023
Set type: biological process
Association: gene-biological process associations from curated gene annotations
Measurement: association by literature curation

Any process that results in a change in state or activity of a cell (in terms of movement, secretion, enzyme production, gene expression, etc.) as a result of a stimulus indicating damage to its DNA from environmental insults or errors during metabolism. (Gene Ontology, GO_0006974)

Genes (385):
AATF, ABL1, ACER2, ADPRS, AIM2, ALKBH1, ALKBH3, ALKBH7, ALKBH8, ANKLE1, APBB1, APC, APEX1, APLF, ASF1A, ASH2L, ATF2, ATM, ATR, ATRIP, ATRX, BABAM1, BABAM2, BACH1, BAK1,
BARD1, BATF, BAX, BAZ1B, BCL2, BCL2A1, BCL2L1, BCL2L10, BCL2L11, BCL2L2, BCL3, BCL6, BCLAF1, BID, BLM, BOD1L1, BOK, BRAT1, BRCA1, BRSK1, BTG2, CASP2, CASP9, CBX1, CBX3,
CBX5, CCDC13, CCND1, CCNK, CDK1, CDK3, CDKN1A, CDKN2AIP, CENPS, CEP63, CGAS, CHCHD6, CHD1L, CHEK1, CHEK2, CHRNA4, CIB1, CIDEB, CRADD, CRIP1, CRY1, CSNK1E, CTLA4, CUL4A, CUL4B,
DCPH1, DCUN1D5, DDB1, DDB2, DDIT3, DDX11, DEPDC1B, DOT1L, DTX3L, DYRK2, E2F1, EID3, ENDOG, ENDOV, EP400, EPHA2, ERCC1, ERCC3, ERCC4, ERCC8, ETAA1, EXO1, FAAP20, FAM111A, FANCA,
FANCC, FANCF, FANCG, FANCL, FBH1, FBXO31, FBXO45, FBXO5, FBXO6, FEN1, FLYWCH1, FMN2, FMR1, FNIP2, FOXE1, FOXO1, FOXP1, FSCN1, GADD45A, GNL1, GRB2, GTF2H1, GTF2H3, GTF2H4, H2AX,
HDGFL2, HELB, HERC2, HIC1, HINFP, HLTF, HMCES, HPF1, HROB, HTRA2, HUS1, IER3, IKBKE, IKBKG, ING2, INIP, INO80, INSL6, INTS3, IRF3, IRF7, KAT5, KDM1A, KIN, KMT5B,
KMT5C, LIG1, LYN, MACROD1, MACROD2, MACROH2A1, MAD2L2, MAP2K6, MAPK12, MAPK14, MAPK15, MAPK3, MAPKAPK2, MAPT, MASTL, MBD4, MCL1, MCM10, MCM7, MCM8, MCM9, MEN1, METTL3, MGMT, MICA,
MLST8, MMS19, MNAT1, MNDA, MOAP1, MORC2, MRE11, MRNIP, MRPL36, MSH2, MSH3, MSH6, MTOR, MTREX, MUS81, MUTYH, MYC, NABP1, NABP2, NAE1, NCOA6, NEK4, NFAT5, NFATC2, NIPBL,
NKX3-1, NOP53, NPAS2, NPM1, NRDE2, NSMCE1, NSMCE3, NSMCE4A, NUDT1, NUPR2, OARD1, OGG1, OTUB1, PAK1, PARK7, PARP1, PARP2, PARP4, PAXX, PCLAF, PDS5A, PDS5B, PHF1, PIDD1, PLK3,
PML, PNKP, POLA1, POLB, POLD1, POLE2, POLE3, POLH, POLI, POLQ, PPP1R15A, PPP4R3A, PPP4R3B, PPP4R3C, PRAP1, PRKCD, PRKDC, PSEN1, PSME4, PWWP3A, RAD17, RAD18, RAD50, RAD51, RAD51AP1,
RAD51B, RAD51C, RAD51D, RAD9A, RAD9B, RBBP5, RBBP6, RBBP8, RBM24, RBX1, RECQL, RECQL4, RECQL5, REXO4, RFC2, RFC3, RFC4, RFC5, RFWD3, RMI2, RNF168, RNF169, RNF8, RPA1, RPA3,
RPA4, RPS3, RPTOR, RRM1, RRM2B, RTEL1, SAMHD1, SETD7, SETX, SFN, SHLD1, SHLD2, SHPRH, SIRT1, SIRT4, SIRT7, SLF1, SLF2, SLFN11, SLX1A, SLX4, SMARCA5, SMARCAL1, SMC1A, SMC5,
SMC6, SMG1, SPATA18, SPDYA, SPIDR, SPINDOC, SPRTN, STK11, STXBP4, SUMO1, SUSD6, SUV39H1, TAF1, TAF9, TANK, TAOK1, TAOK2, TAOK3, TDP1, TENT4A, TFDP3, TICRR, TIGAR, TIMELESS, TLK2,
TNFRSF1B, TNFSF13B, TOP2A, TOPBP1, TOPORS, TP53, TP53BP1, TP73, TRAIP, TRAPPC13, TREX1, TRIM28, TRIP12, TRRAP, TTC5, UBA1, UBA7, UBE2A, UBE2B, UBE2E2, UBE2T, UBQLN4, UBR5, UNG, UPF1,
USP10, USP16, USP28, USP3, USP45, USP47, USP51, UVRAG, VAV3, VCP, VCPIP1, VRK1, WAC, WDHD1, WDR48, WDR76, WNT1, WRN, XIAP, XPA, XPC, XRCC2, XRCC3, XRCC5, YAP1,
YY1, ZBTB1, ZBTB38, ZBTB4, ZBTB40, ZC3H12A, ZDHHC16, ZNF385A, ZNF668, ZRANB3

Link: http://amigo.geneontology.org/amigo/term/GO_0006974
